Organism: Homo sapiens
Source: DGIdb

Targets (10):
- HDAC1 (histone deacetylase 1): TTD
- HDAC10 (histone deacetylase 10): TTD
- HDAC11 (histone deacetylase 11): TTD
- HDAC2 (histone deacetylase 2): TTD
- HDAC3 (histone deacetylase 3): TTD
- HDAC4 (histone deacetylase 4): TTD
- HDAC6 (histone deacetylase 6): TTD
- HDAC7 (histone deacetylase 7): TTD
- HDAC8 (histone deacetylase 8): TTD
- HDAC9 (histone deacetylase 9): TTD

Compound: PMID29671355-Compound-21
